# Tyrphostin AG 538

Organism: Homo sapiens
Source: DSigDB
Evidence: PubChem bioassay activity

Targets (44):
- ALOX15 (arachidonate 15-lipoxygenase): Potency 3.9811 uM
- ALPG (alkaline phosphatase, germ cell): IC50_Mean 5.59 uM; EC50_Mean 8.03 uM
- ALPI (alkaline phosphatase, intestinal): IC50_Mean 2.68 uM; IC50_Mean 4.41 uM; EC50_Mean 6.36 uM
- ALPL (alkaline phosphatase, biomineralization associated): IC50_Mean 9.49 uM
- APLNR (apelin receptor)
- BAZ2B (bromodomain adjacent to zinc finger domain 2B): Potency 2.2387 uM
- BLM (BLM RecQ like helicase): Potency 8.9125 uM
- CASP6 (caspase 6)
- CBX1 (chromobox 1): Potency 0.5012 uM
- CCR6 (C-C motif chemokine receptor 6)
- CYP1A2 (cytochrome P450 family 1 subfamily A member 2)
- CYP3A4 (cytochrome P450 family 3 subfamily A member 4): Potency 15.8489 uM
- EHMT2 (euchromatic histone lysine methyltransferase 2): Potency 2.2387 uM; Potency 5.0119 uM; Potency 15.8489 uM
- ESR1 (estrogen receptor 1)
- EZH2 (enhancer of zeste 2 polycomb repressive complex 2 subunit)
- FEN1 (flap structure-specific endonuclease 1): Potency 0.7519 uM; Potency 1.4125 uM
- GFER (growth factor, augmenter of liver regeneration)
- GRK2 (G protein-coupled receptor kinase 2)
- HIF1A (hypoxia inducible factor 1 subunit alpha): Potency 7.9433 uM
- HPGD (15-hydroxyprostaglandin dehydrogenase): Potency 7.9433 uM
- HSP90AA1 (heat shock protein 90 alpha family class A member 1)
- L3MBTL1 (L3MBTL histone methyl-lysine binding protein 1): Potency 0.0752 uM; Potency 0.5012 uM
- MBD2 (methyl-CpG binding domain protein 2)
- MPHOSPH8 (M-phase phosphoprotein 8): Potency 1.4125 uM; Potency 2.9935 uM
- PAFAH1B2 (platelet activating factor acetylhydrolase 1b catalytic subunit 2)
- PAFAH1B3 (platelet activating factor acetylhydrolase 1b catalytic subunit 3)
- PAFAH2 (platelet activating factor acetylhydrolase 2)
- PIN1 (peptidylprolyl cis/trans isomerase, NIMA-interacting 1): Potency 1.6944 uM
- PLA2G7 (phospholipase A2 group VII)
- POLB (DNA polymerase beta): Potency 0.0631 uM
- POLH (DNA polymerase eta): Potency 0.1259 uM; Potency 0.6746 uM
- POLI (DNA polymerase iota): Potency 0.1122 uM; Potency 0.7519 uM; Potency 1.122 uM
- POLK (DNA polymerase kappa): Potency 0.3359 uM; Potency 0.3769 uM; Potency 0.7943 uM
- PRMT1 (protein arginine methyltransferase 1)
- PSIP1 (PC4 and SRSF1 interacting protein 1): IC50 0.07955 uM; IC50 8.046 uM
- RGS4 (regulator of G protein signaling 4): Potency 26.6795 uM
- SENP6 (SUMO specific peptidase 6)
- SENP8 (SUMO peptidase family member, NEDD8 specific)
- STK33 (serine/threonine kinase 33): EC50_uM 44.89 uM
- TRA (T cell receptor alpha locus)
- UHRF1 (ubiquitin like with PHD and ring finger domains 1)
- USP2 (ubiquitin specific peptidase 2): Potency 1.1668 uM
- VDR (vitamin D receptor): Potency 50.1187 uM
- WRN (WRN RecQ like helicase): Potency 0.1683 uM
